# protein targeting to lysosome

Organism: Sus scrofa
Source: Gene Ontology annotations
Aspect: biological process
Evidence codes: IBA biological aspect of ancestor; IEA electronic annotation

The process of directing proteins towards the lysosome using signals contained within the protein.

Genes annotated directly (4):
- IGF2R (insulin like growth factor 2 receptor): involved in, IBA
- M6PR (mannose-6-phosphate receptor, cation dependent): involved in, IEA; IBA
- SCARB2 (scavenger receptor class B member 2): involved in, IBA
- ZFYVE16 (zinc finger FYVE-type containing 16): involved in, IBA; IEA

Genes annotated directly: involved in, IEA (9):
- VPS53 (VPS53 subunit of GARP complex)
- SNX16 (sorting nexin 16)
- AP4M1 (adaptor related protein complex 4 subunit mu 1)
- VPS4A (vacuolar protein sorting 4 homolog A)
- VPS54 (VPS54 subunit of GARP complex)
- LAPTM5 (lysosomal protein transmembrane 5)
- GGA3 (golgi associated, gamma adaptin ear containing, ARF binding protein 3)
- NEDD4 (NEDD4 E3 ubiquitin protein ligase)
- GCC2 (GRIP and coiled-coil domain containing 2)

Further genes annotated to more specific terms (4):
LAMP2, HSPA8, CLU, GNPTAB

Identifier: GO:0006622
Synonyms: protein-lysosome targeting
Parent terms: is a protein targeting to vacuole; is a lysosomal transport; is a protein localization to lysosome
Child terms with annotated genes: N-glycan processing to lysosome (1); protein targeting to lysosome involved in chaperone-mediated autophagy (3)
